Activation of PKC Through G Protein-Coupled Receptor
Mus musculus, PathWhiz, Enrichment Map gene sets

Identifier: PW000726
Note: members projected from human orthologs

Genes (4):
Gnaq Itpr1 Plcb1 Prkca
